# LNC-HZ01

Organism: Homo sapiens
Source: LncTarD

Positively regulated targets (3):
- JUN (Jun proto-oncogene, AP-1 transcription factor subunit): Recurrent miscarriage, cell proliferation(-); PMID 33647641
- MXD1 (MAX dimerization protein 1): Recurrent miscarriage, DNA methylation, cell proliferation(-); PMID 33647641
- USP36 (ubiquitin specific peptidase 36): Recurrent miscarriage, cell proliferation(-); PMID 33647641
